dentin
Homo sapiens, Harmonizome dataset TISSUES Text-mining Tissue Protein Expression Evidence Scores

The calcified tissue below the enamel, enclosing the cavity of the tooth containing the pulp chamber and root canals. (BRENDA Tissue and Enzyme Source Ontology, BTO_0003453)

Set type: tissue
Association: protein-tissue associations from automated text-mining of biomedical literature
Measurement: association by text-mining

Genes (273):
DSPP, MEPE, IBSP, AMELX, AMELY, SPP1, MMD, BGLAP, DMP1, MMP20, HEBP1, PHEX, ALPL, ENAM, ALPG, ALPP, AMBN, PHF20, FGF23, SPARC, RUNX2, BMP2, BGN, SHKBP1, CSNK2B,
COL1A1, SP7, FAM20C, ACP3, MGAM, MMP2, BMP1, SOST, KCP, CSN1S1, NES, C3P1, FGF7, BMP7, HACD1, SMARCA4, SMARCA2, MGP, AMTN, CALCA, OMD, DCN, KLK4, COL1A2, TBC1D19,
TGFB1, CNOT8, FBLN7, TNFRSF11B, ENPP1, PTH, MMP9, ATP5MJ, GALNT3, MCAM, MMP8, BMP4, LYZL2, CA10, FN1, PMS2P1, CA6, SLC25A3, MMP25, NOVA2, TUFT1, NOTCH1, MMP3, SLC39A13, ANGPTL6,
MSX1, CEMP1, TYRP1, KL, IKZF3, SIX1, GDF11, NDUFA11, AHSG, SPARCL1, PAX9, FMOD, GFER, SMAD4, WNT10A, FGF1, DKK1, TNFSF11, SET, MSX2, FGF2, HRAS, C3orf18, DSP, CTDSP2,
APEH, KAT2B, CSNK2A1, ASB2, CTSS, LRRC15, SYNC, APLP1, VIT, SIX2, IRF6, TSPO, ASPN, SLC34A3, LHX6, FAM20B, NFIC, TNC, CA1, CDKN2A, HAND1, CTSK, ANKH, NFATC1, MATN2,
ALB, MMP14, SPTA1, DLX5, TRPV3, PDLIM7, CLDN11, CNNM4, VDR, MORF4, ABCB6, HYLS1, GPI, FBL, ERG, MAPK8, PCNA, GLRB, MMP13, TNKS, SMAD6, FOS, FAM20A, PPP3R1, JUN,
KRTAP1-3, GABRB1, KRTAP1-1, TRPV2, OR1J2, FBLL1, NGF, TGFBR1, LUM, GJA1, PHB2, PTHLH, TWSG1, SHF, TGFBR2, TRPV1, SLC45A2, MATN4, MANEAL, KRT14, SHH, PIGP, DPM1, ADAM8, PCOLCE,
LEF1, SPTLC3, TRPA1, PSMC5, NGFR, WNT6, SEBOX, CLCN5, BMP6, HSH2D, TRPV5, KLHL27, TAC1, TRPM3, ITM2A, CD44, CES3, ITGAV, LOX, HOPX, OGN, BANP, SMAD2, DLX3, CEL,
NPS, TLR2, PARP15, TRPM8, GJB4, GNPDA2, OCM2, OCM, DLX1, KDM2B, AXIN2, DDB1, MMP1, CDIPT, FLII, SERPINH1, MAGEC1, NANOG, FHL2, DAOA, GH2, PER2, MAZ, SOX9, STPG1,
NOG, FBLN1, VCAN, C1orf174, LOXL3, SV2C, MATN3, CHKA, ACAN, TWIST1, NAA10, NKX2-3, PRAMEF9, IGF2, SENP6, CTNNBIP1, WAC, OR10A4, HPN, ABR, TEX101, LOXL4, ITSN1, CEBPZ, IL1B,
BEST3, IGF1, RFX1, AJAP1, ODAM, PARP14, PNMA2, GP5, DNAH8, ALMS1, NACA3P, IK, DNAI1, SOX2, CDNF, SUGP1, MTF1, NOTCH2, BMP3, CYP27B1, KLF4, ADGRE2, BBS4
